Meperidine
Homo sapiens, Harmonizome dataset HMDB Metabolites of Enzymes

Link: http://www.hmdb.ca/metabolites/HMDB14597
Set type: metabolite
Association: protein-metabolite associations by manual literature curation
Measurement: association by literature curation

Genes (10):
OPRK1, GRIN2B, GRIN2C, CYP2B6, CYP2C19, CYP3A4, CYP2D6, GRIN1, GRIN2A, GRIN2D
